Relations of Saccharomyces cerevisiae DSN1 in curated interaction databases, through Pathway Commons

DSN1 interacts with ADH1 (BioGRID) [PMID 21107429]; BMS1 (BioGRID) [PMID 21107429]; BUB1 (BioGRID) [PMID 17634282, 21107429, 22521787, 24402315]; BUB3 (BioGRID) [PMID 21107429, 24402315]; CCR4 (BioGRID) [PMID 21107429, 29158339]; CCT2 (IntAct/BioGRID) [PMID 19536198, 21107429]; CCT6 (BioGRID) [PMID 21107429]; CCT8 (BioGRID) [PMID 21107429]; CDC10 (BioGRID) [PMID 21107429]; CDC7 (BioGRID) [PMID 21107429]; CHD1 (BioGRID) [PMID 21107429]; CNN1 (BioGRID) [PMID 21107429, 22885327, 25213378]; CST6 (BioGRID) [PMID 21107429]; DAD1 (BioGRID) [PMID 21107429, 22885327, 25213378]; DBF4 (BioGRID) [PMID 21107429]; DCP2 (BioGRID) [PMID 21107429]; DEF1 (BioGRID) [PMID 21107429]; EDC3 (BioGRID) [PMID 21107429]; ELP3 (BioGRID) [PMID 21107429]; ENO1 (IntAct) [PMID 14690591]; ENO2 (BioGRID) [PMID 21107429]; ESF1 (BioGRID) [PMID 21107429]; FAS1 (BioGRID) [PMID 21107429]; FKH2 (BioGRID) [PMID 21107429]; FPR3 (BioGRID) [PMID 21107429].
DSN1 interacts with GAR1 (BioGRID) [PMID 21107429]; GBP2 (BioGRID) [PMID 21107429]; HAS1 (BioGRID) [PMID 21107429]; HRP1 (BioGRID) [PMID 21107429]; IMD2 (BioGRID) [PMID 21107429]; IMD3 (BioGRID) [PMID 21107429]; IMD4 (BioGRID) [PMID 21107429]; IMP4 (BioGRID) [PMID 21107429]; INO80 (BioGRID) [PMID 21107429]; KRI1 (BioGRID) [PMID 21107429]; LSM4 (BioGRID) [PMID 21107429]; LSP1 (BioGRID) [PMID 21107429]; MAK16 (BioGRID) [PMID 21107429]; NAB2 (BioGRID) [PMID 21107429]; NDC80 (IntAct/BioGRID) [PMID 14565975, 21107429, 22521787, 23334295, 23589891, 23636741 and 4 more]; NDE1 (BioGRID) [PMID 21107429]; NET1 (BioGRID) [PMID 21107429]; NHP2 (BioGRID) [PMID 21107429]; NOP14 (BioGRID) [PMID 21107429]; NOP2 (BioGRID) [PMID 21107429]; NOP56 (BioGRID) [PMID 21107429]; NOP58 (BioGRID) [PMID 21107429]; NOT3 (BioGRID) [PMID 21107429]; NSL1 (IntAct/BioGRID) [PMID 14565975, 14602074, 14690591, 16429126, 16554755, 20723757 and 10 more]; NUF2 (IntAct/BioGRID) [PMID 14565975, 21107429, 22521787, 23334295, 23589891, 23636741 and 3 more].
DSN1 interacts with PAB1 (BioGRID) [PMID 21107429]; PDB1 (BioGRID) [PMID 21107429]; PGK1 (BioGRID) [PMID 21107429]; PIF1 (BioGRID) [PMID 21107429]; RAD52 (BioGRID) [PMID 21107429]; RFC1 (BioGRID) [PMID 21107429]; RFC2 (BioGRID) [PMID 21107429]; RFC3 (BioGRID) [PMID 21107429]; RFC4 (BioGRID) [PMID 21107429]; RFC5 (BioGRID) [PMID 21107429]; RPL10 (BioGRID) [PMID 21107429]; RPL18A (BioGRID) [PMID 21107429]; RPL23A (BioGRID) [PMID 21107429]; RPL28 (BioGRID) [PMID 21107429]; RPL3 (BioGRID) [PMID 21107429]; RPL30 (BioGRID) [PMID 21107429]; RPL32 (BioGRID) [PMID 21107429]; RPL35A (BioGRID) [PMID 21107429]; RPL38 (BioGRID) [PMID 21107429]; RPL5 (BioGRID) [PMID 21107429]; RPL7A (BioGRID) [PMID 21107429]; RPS12 (BioGRID) [PMID 21107429]; RPS13 (BioGRID) [PMID 21107429]; RPS15 (BioGRID) [PMID 21107429]; RPS17B (BioGRID) [PMID 21107429].
DSN1 interacts with RPS2 (BioGRID) [PMID 21107429]; RPS20 (BioGRID) [PMID 21107429]; RPS3 (BioGRID) [PMID 21107429]; RPS5 (BioGRID) [PMID 21107429]; RTN1 (BioGRID) [PMID 21107429]; SEN1 (BioGRID) [PMID 21107429]; SKP1 (BioGRID) [PMID 25213378]; SNU13 (BioGRID) [PMID 21107429]; SPC24 (IntAct/BioGRID) [PMID 14565975, 21107429, 21179020, 22561345, 23334295, 23589891 and 3 more]; SPC25 (IntAct/BioGRID) [PMID 14565975, 17634282, 21107429, 23334295, 23589891, 24930965 and 3 more]; SRP54 (BioGRID) [PMID 21107429]; SSA1 (IntAct/BioGRID) [PMID 19536198, 21107429]; SSA2 (IntAct/BioGRID) [PMID 16429126, 19536198, 21107429]; SUB1 (BioGRID) [PMID 21107429]; TAF10 (BioGRID) [PMID 21107429]; TAF12 (BioGRID) [PMID 21107429]; TAF4 (BioGRID) [PMID 21107429]; TAF5 (BioGRID) [PMID 21107429]; TAF6 (BioGRID) [PMID 21107429]; TAF9 (BioGRID) [PMID 21107429]; TCP1 (BioGRID) [PMID 21107429]; TIF1 (BioGRID) [PMID 21107429]; TOP1 (BioGRID) [PMID 21107429]; TOP2 (BioGRID) [PMID 21107429]; TPI1 (IntAct) [PMID 14690591].
DSN1 interacts with UBR2 (BioGRID) [PMID 21107429, 23408894, 23636741, 27156448]; UTP15 (BioGRID) [PMID 21107429]; UTP23 (BioGRID) [PMID 21107429]; VPS29 (BioGRID) [PMID 21107429]; VPS35 (BioGRID) [PMID 21107429]; YAP1 (BioGRID) [PMID 21107429].
DSN1 is in a complex with NSL1 (IntAct) [PMID 14633972, 14681455, 16932742].